cytoskeletal protein binding
Drosophila melanogaster, Gene Ontology annotations

Binding to a protein component of a cytoskeleton (actin, microtubule, or intermediate filament cytoskeleton).

Identifier: GO:0008092
Parent terms: is a protein binding
Child terms with annotated genes: actin binding (130); cytoskeletal regulatory protein binding (1); tropomyosin binding (4); tubulin binding (159); myosin binding (51); kinesin binding (12); troponin C binding (1); ankyrin binding (2); spectrin binding (6); filamin binding (1); dynactin binding (4); actinin binding (6)
Aspect: molecular function
Further genes annotated only to more specific terms: 337
Evidence codes: IEA electronic annotation

Genes annotated directly: enables, IEA (8):
Cdep, ck, Frmd5, Mer, Moe, Ptpmeg, yrt, zip
